MP_DECREASED_BRAIN_EPENDYMA_MOTILE_CILIUM_LENGTH
Mus musculus, MSigDB 2026.2.Mm, Mammalian Phenotype Ontology

reduced length of the tiny, motile hair-like projections from the epithelial cells that line the ventricles in the brain, which beat in concert to move cerebrospinal fluid

Exact source: MP:0030964

Members (6):
Ak9, Bbs7, Hoatz, Jhy, Trip6, Ulk4
